# GO0006970 response to osmotic stress

Organism: Mus musculus
Source: miEAA, miRWalk GO mature

microRNAs (10):
- mmu-miR-17-5p
- mmu-miR-181a-5p
- mmu-miR-19b-3p
- mmu-miR-301b-3p
- mmu-miR-30e-5p
- mmu-miR-340-5p
- mmu-miR-425-5p
- mmu-miR-451a
- mmu-miR-541-5p
- mmu-miR-758-3p
